Organism: Mus musculus
Source: Alliance of Genome Resources disease annotations
Evidence codes: IEA electronic annotation

Associated genes (8):
- Hc (hemolytic complement): implicated via orthology, IEA based on C5 (Hsa)
- C3 (complement component 3): implicated via orthology, IEA based on C3 (Hsa)
- H2-Ab1 (histocompatibility 2, class II antigen A, beta 1): implicated via orthology, IEA based on HLA-DQB1 (Hsa)
- Cxcr4 (C-X-C motif chemokine receptor 4): marker via orthology, IEA based on CXCR4 (Hsa)
- AI182371 (expressed sequence AI182371): implicated via orthology, IEA based on C5 (Hsa)
- H2-Aa (histocompatibility 2, class II antigen A, alpha): implicated via orthology, IEA based on HLA-DQA1 (Hsa)
- Pigt (phosphatidylinositol glycan anchor biosynthesis, class T): implicated via orthology, IEA based on PIGT (Hsa)
- Piga (phosphatidylinositol glycan anchor biosynthesis, class A): implicated via orthology, IEA based on PIGA (Hsa), SPT14 (Sce)

Disease: paroxysmal nocturnal hemoglobinuria
An acquired hemolytic anemia that is characterized by abdominal pain, hematuria, esophageal dysmotility and thrombosis, has material basis in defect in the cell membrane glycosyl phosphatidylinositols that protect red blood cells from the innate complement immune system.
Identifier: DOID:0060284
Synonyms: cold paroxysmal hemoglobinuria; Marchiafava Micheli Syndrome; paroxysmal hemoglobinuria
Parent terms: is a myelodysplastic syndrome; is a hemoglobinuria
